GO term: regulation of dendrite development
Species: Macaca mulatta
Database: Gene Ontology annotations
Description: Any process that modulates the frequency, rate or extent of dendrite development.
Identifier: GO:0050773
Parent terms: is a regulation of neuron projection development; is a regulation of developmental process
Regulates: regulates dendrite development
Child terms with annotated genes: regulation of dendrite morphogenesis (27); positive regulation of dendrite development (8); negative regulation of dendrite development (3)
Aspect: biological process
Evidence codes: IBA biological aspect of ancestor; IEA electronic annotation

Genes annotated directly (1):
- SEZ6 (seizure related 6 homolog): involved in, IBA

Genes annotated directly: involved in, IEA (6):
CSMD3 RAB17 MARK1 CAMSAP2 DGKG CAMK1D

Further genes annotated to more specific terms (38):
- OBSL1 (obscurin like cytoskeletal adaptor 1)
- KCTD12 (potassium channel tetramerization domain containing 12)
- DPYSL5 (dihydropyrimidinase like 5)
- FBXW8 (F-box and WD repeat domain containing 8)
- CUX2 (cut like homeobox 2)
- ZNF296 (zinc finger protein 296)
- PAFAH1B1 (platelet activating factor acetylhydrolase 1b regulatory subunit 1)
- COBL (cordon-bleu WH2 repeat protein)
- TNIK (TRAF2 and NCK interacting kinase)
- RELN (reelin)
- KIAA0319 (KIAA0319)
- CUL7 (cullin 7)
- GPRASP3 (G protein-coupled receptor associated sorting protein family member 3)
- ALK (ALK receptor tyrosine kinase)
- BCL11A (BCL11 transcription factor A)
- PTN (pleiotrophin)
- SEMA4D (semaphorin 4D)
- NEDD4 (NEDD4 E3 ubiquitin protein ligase)
- NEDD4L (NEDD4 like E3 ubiquitin protein ligase)
- CAPRIN2 (caprin family member 2)
- RAPGEF2 (Rap guanine nucleotide exchange factor 2)
- BMP7 (bone morphogenetic protein 7)
- RAB21 (RAB21, member RAS oncogene family)
- KHDC3L (KH domain containing 3 like, subcortical maternal complex member)
- EFHC2 (EF-hand domain containing 2)
- LZTS1 (leucine zipper tumor suppressor 1)
- CAPRIN1 (cell cycle associated protein 1)
- ANKRD27 (ankyrin repeat domain 27)
- HECW2 (HECT, C2 and WW domain containing E3 ubiquitin protein ligase 2)
- GORASP1 (golgi reassembly stacking protein 1)
- SARM1 (sterile alpha and TIR motif containing 1)
- RAP2A (RAP2A, member of RAS oncogene family)
- DAB2IP (DAB2 interacting protein)
- BMP5 (bone morphogenetic protein 5)
- HECW1 (HECT, C2 and WW domain containing E3 ubiquitin protein ligase 1)
- DBN1 (drebrin 1)
- PACSIN1 (protein kinase C and casein kinase substrate in neurons 1)
- SS18L1 (SS18L1 subunit of BAF chromatin remodeling complex)
